Phenotype: Very long chain fatty acid accumulation
Species: Homo sapiens
Database: Human Phenotype Ontology gene annotations
Identifier: HP:0008167
Parent terms: is a Abnormal tissue metabolite concentration

Genes with this phenotype in their diseases (18):
- PNPLA2 (patatin like domain 2, triacylglycerol lipase): Neutral lipid storage disease with myopathy (ORPHA:98908, frequent)
- ABCD1 (ATP binding cassette subfamily D member 1): Adrenomyeloneuropathy (ORPHA:139399, frequent); X-linked cerebral adrenoleukodystrophy (ORPHA:139396, very frequent)
- ACBD5 (acyl-CoA binding domain containing 5): retinal dystrophy with leukodystrophy (OMIM:618863, 1/1)
- PEX1 (peroxisomal biogenesis factor 1): Infantile Refsum disease (ORPHA:772, very frequent); Zellweger syndrome (ORPHA:912, very frequent)
- PEX11B (peroxisomal biogenesis factor 11 beta): Infantile Refsum disease (ORPHA:772, very frequent); Zellweger syndrome (ORPHA:912, very frequent)
- PEX10 (peroxisomal biogenesis factor 10): Infantile Refsum disease (ORPHA:772, very frequent); Zellweger syndrome (ORPHA:912, very frequent); Autosomal recessive ataxia due to PEX10 deficiency (ORPHA:247815, frequent)
- PEX2 (peroxisomal biogenesis factor 2): Infantile Refsum disease (ORPHA:772, very frequent); peroxisome biogenesis disorder 5B (OMIM:614867, 1/1); Zellweger syndrome (ORPHA:912, very frequent)
- PEX14 (peroxisomal biogenesis factor 14): Infantile Refsum disease (ORPHA:772, very frequent); Zellweger syndrome (ORPHA:912, very frequent)
- HSD17B4 (hydroxysteroid 17-beta dehydrogenase 4): d-bifunctional protein deficiency (OMIM:261515, 2/2)
- PEX6 (peroxisomal biogenesis factor 6): Infantile Refsum disease (ORPHA:772, very frequent); Zellweger syndrome (ORPHA:912, very frequent)
- PEX12 (peroxisomal biogenesis factor 12): Infantile Refsum disease (ORPHA:772, very frequent); Zellweger syndrome (ORPHA:912, very frequent); peroxisome biogenesis disorder type 3B (OMIM:266510)
- PEX5 (peroxisomal biogenesis factor 5): Infantile Refsum disease (ORPHA:772, very frequent); Zellweger syndrome (ORPHA:912, very frequent)
- PEX26 (peroxisomal biogenesis factor 26): Infantile Refsum disease (ORPHA:772, very frequent); Zellweger syndrome (ORPHA:912, very frequent)
- ACOX1 (acyl-CoA oxidase 1): peroxisomal acyl-CoA oxidase deficiency (OMIM:264470, 2/2)
- PEX19 (peroxisomal biogenesis factor 19): Infantile Refsum disease (ORPHA:772, very frequent); Zellweger syndrome (ORPHA:912, very frequent)
- PEX3 (peroxisomal biogenesis factor 3): Infantile Refsum disease (ORPHA:772, very frequent); Zellweger syndrome (ORPHA:912, very frequent)
- PEX13 (peroxisomal biogenesis factor 13): Infantile Refsum disease (ORPHA:772, very frequent); Zellweger syndrome (ORPHA:912, very frequent)
- PEX16 (peroxisomal biogenesis factor 16): Infantile Refsum disease (ORPHA:772, very frequent); peroxisome biogenesis disorder 8B (OMIM:614877, 6/6); Zellweger syndrome (ORPHA:912, very frequent)
